Organism: Candida albicans SC5314
Source: Candida Genome Database phenotype annotations

Genes whose perturbation gives this phenotype (2):
- USO5 (Uso5p): null, homozygous diploid, classical genetics PMID:37058783; null, heterozygous diploid, classical genetics PMID:37058783
- KAR3 (Kar3p): null, heterozygous diploid, classical genetics PMID:37058783; null, homozygous diploid, classical genetics PMID:37058783

Phenotype: resistance to chemicals: decreased (eugenol)
Parent terms: is a resistance to chemicals: decreased
